# CDC42BPB (CDC42 binding protein kinase beta)

Organism: Homo sapiens
Source: KEA3, STRING library
Content: functional partners from STRING

Associated proteins (1312):
RAD51, SPTBN2, PDE4DIP, PSEN1, INTS6, PPP4C, TGFB3, IGHV3-11, KIF1B, GEM, PKP4, KRAS, FKBP6, UBXN2A, POLA1, TAF7L, KIF26A, PLCB2, TPTE, DOCK7, PPP2R5A, ALG11, TNS1, CEBPG, DNAJC6,
RHOB, DLG5, ARPC4, MAPK11, GRIP2, AXIN2, GPN2, TAMALIN, PLCH2, CDKN3, EFNB3, CMIP, PRKAA1, FXYD1, ZNF292, FKBP14, LTBP3, UHRF2, ALG1, KIF13B, FKBP1A, TBC1D17, ARL5B, VASN, KIF27,
UBLCP1, MAPK4, SFN, RXRB, UBA3, RHOD, PLEC, UAP1, SRRM2, PDZD11, MPDZ, RASL11B, TAB1, FGFR1, AKAP13, YWHAG, INHBE, SPAG5, WEE1, IPMK, YWHAZ, FMNL2, ADD1, FKBP3, FKBP1C,
KIF3A, KIF19, FHDC1, LIMA1, BMP3, TONSL, CHRAC1, LIMK2, PDZRN3, RAB6A, CLTC, ARHGEF7, INPP5B, LEFTY1, DOK2, PPM1A, KIF14, EPHB3, BAZ1A, PAK1, AMFR, MAP3K15, KIF5A, ARL3, ADCK1,
PAIP1, ARHGAP20, SLC27A4, CACNB2, RHOJ, WDR45B, RAB42, CTTN, RESP18, PRICKLE2, TLK2, FRMPD2, ANKHD1, NPLOC4, GTF2E1, MAPK1, PHKB, UBE2E2, TRAF7, MAPK7, HRAS, PDP1, PITPNM1, CHD8, TSSK6,
ILKAP, RPL10, WRAP73, PRKDC, HDX, DUSP4, PPM1D, CBL, IFT38, RGS11, SHANK1, PIK3R2, PPP2R5E, BRDT, SDK2, PHLPP1, MED15, LHFPL1, ARHGEF6, EIF5, FKBP1B, PTPN9, UTS2B, TNS2, ANKRD17,
PNISR, CYTH3, PFN1, ANKRD40, RGS21, CALM2, PPM1L, WASF1, CLMN, PFN2, ARL17A, YWHAE, MBTPS1, KIF20A, RET, RASD1, HSP90B1, G2E3, GDF5, INS-IGF2, AP2A2, RHOF, RHEB, DMWD, ATXN2L,
BOLA2B, PPM1E, MYH8, SPG11, FHOD3, INHBB, CACHD1, KHDC1, SIRT1, E2F3, KIF5B, LONRF2, LLGL2, UBXN1, PLCD1, AMN, EPS8L2, MAGI2, CHN1, SYNJ2, CDT1, DERL1, CD320, KMT5A, MPP3,
CREBBP, YWHAB, ANKRD6, IFT43, CDK14, ITSN1, ALG1L1P, PRKACA, DAAM1, RGS20, FGD5, IGHV3-43D, USP54, IRS4, RAB39A, PSEN2, CERS1, RASA3, MAPK15, SHC2, UBE2W, PPT1, GDF9, EVL, INPP5D,
ANKS6, UBE2D1, UBE2D2, CPLANE2, BMP7, SHROOM3, TTC3, KIFC1, CEP170B, GDF3, RGS9, CDC5L, TGFB1, SF3A1, GDF15, ROCK2, SIPA1, NPM1, ERLEC1, UAP1L1, NTF4, UNC13A, ALCAM, GRAP, BSN,
ARF5, NSFL1C, UBE2F, NASP, PTK2, SPRED1, FOXP1, CENPB, ARL16, DIRAS2, PIK3CA, LRRC7, PARD6B, PPP1R27, VCP, DERL3, SLC2A9, TUBD1, LRRC49, GTF2F1, DUSP22, LRGUK, ARF6, DUSP9, UBE2K,
H2BC3, SHANK2, PPM1B, CHD7, RGS14, ZBTB47, STRN4, ARHGAP39, SMARCAD1, RABGEF1, KIF12, FKBP9, SNAP25, XRCC3, RFNG, HSPA12A, PRKAG2, KIF15, GRIP1, ADCK2, DUSP5, FNBP4, ARHGEF17, DUSP12, COPS8,
PTPN18, PDP2, PKDCC, MYH11, DOK5, PKN2, CDH8, HECTD1, RGS8, RAB5B, TGFB1I1, ARL4C, FGFR3, BRD3, PLCH1, BAG3, SCIN, PPP2R5C, PLXNA2, PPM1F, ARHGEF2, PLCG1, PDZD7, UBE2N, MEF2B,
PELI3, CSRP1, DAB2IP, AURKA, ARL10, BPTF, RANBP9, DCLK2, CHKB, REL, SPRED2, RHEBL1, MYH7, MPP7, RAD51B, PTPRN, PPP3CC, GUCA2B, WHRN, TBC1D25, UBE2D3, PPP6C, KRIT1, ACIN1, SH2D1A,
LINGO1, EGFR, PDE9A, UBE2L3, VAPB, AFG2A, ATAD2B, CAMK2A, UBE2S, RAP2C, DOK3, ATMIN, RTN4R, STK11, MYL9, BMP2, SOX13, RALB, ARL4A, HELZ2, NUMBL, CDK12, CDK5R1, PPM1G, DUSP6,
PLXNB3, DLGAP3, MRAS, IGHV4-38-2, CFL1, PTPDC1, MAP2K5, PLXNA1, PDZK1, UBE2E1, BAZ2B, MYPN, HECTD4, FOXP2, VWA1, TBKBP1, GART, PLCB1, INPP5K, ANKS1B, RALA, IQGAP1, SMTN, NCK1, FMNL1,
LRRC69, SIL1, RAPGEF1, PHLPP2, RAF1, ADAM21, PTPN14, TSSK3, PXN, PBRM1, RAC2, SMARCC1, EIF4G1, ANK3, NTF3, ATL3, FBXL19, ARF3, CACNB4, EPN2, ASPSCR1, PARD6G, SDK1, SAMD5, DUSP2,
APP, SGK3, INS, PLCD3, ARHGEF9, LMNA, INKA2, PTPN3, CDK8, TAF7, HIPK2, TRRAP, GRID2IP, HACE1, MYL7, MYL11, FRS2, PTPRQ, ALG1L2, MZF1, IGHV3-15, RPS6, KIF17, DLG1, TANC2,
LRIG3, UBE2A, APC, YWHAQ, RNF14, UBE2T, AR, RIPK4, RHOBTB2, RPL6, RGS13, PCM1, PLCB3, MYD88, EFNB2, GOPC, GNA13, PI4KB, EP400P1, CENPE, DOK7, GPR37L1, UBE2O, LAMB2, RHOQ,
INPP5E, RIT2, CDC42EP4, BMP15, KCTD10, DBR1, SYNPO2, MCM3, RABL2B, PLCL1, ATP1A1, AURKB, HSPBP1, LTBP1, MAZ, RABGAP1, FGFRL1, ARL8B, TIMELESS, RAB2A, CTNNA1, PTPRB, CHEK1, ATN1, DAAM2,
KIF16B, GLYR1, GYS1, UBXN7, VMP1, REM1, GDF11, PLXNB1, SMG1, PTEN, EIF1AX, CDC42SE2, ARVCF, ETV6, ANKRD11, GAS7, RRAS, ARHGEF12, MAP2K2, TUBG1, KDM6B, CIT, RGS6, DVL1, RAB11A,
BCAS3, NCOA3, ETNK1, ANKRD52, KIF13A, ZNF622, PAK5, NCKAP1, G3BP1, PIM3, FAF1, ABI1, INHBC, IRS2, TRIB3, CFL2, SFRP1, POLR2F, DSTN, PRKACG, SEL1L3, NODAL, ESRRG, RBFOX2, RPS6KB2,
TBC1D9, MYO16, CTNNA2, MAPK8IP3, ATR, AURKC, FLNB, SHC1, ITPKC, PPP1R16A, SYNGAP1, RASA1, KIF25, LRRN3, PPP1R16B, DOK4, CMKLR2, MATN2, THSD7B, DOCK1, TAGAP, LIMK1, MCM7, BMP5, FN1,
SPRYD3, LPP, LMNB2, MAP2K1, TP53RK, TLK1, CAMK2G, DUSP16, UNC13B, LURAP1, MYH9, PPP5D1P, CDC25A, TNS3, PLCZ1, PARD6A, ASAP2, KIFC2, VAV1, PTPN23, UBAC2, MAPK3, UBXN8, PTPRU, TNK2,
EFNA5, RND1, GAK, SHROOM2, PPP1R12B, ELP4, KIF18B, SHC3, MYL6B, EFNA2, RBM22, ZNF594, SCAND1, FLNA, ITGB4, MIB2, FMN2, DYRK1B, FKBP11, PEX10, PATJ, FRAT1, PTPN13, ARL1, DIRAS1,
CDC34, FAM174C, UBXN2B, KIAA1614, VAV3, MICU2, ARL6, RERE, FZD8, SAMSN1, RASL12, FBXL20, PAK4, NR2F2, PTPRS, WDFY3, CRK, PASK, RHOV, UCK2, RND3, EFNA3, SGSM2, MYH6, TPTE2,
LRRK1, WASL, ANKS1A, KIF3C, INHA, USP9X, ERGIC2, USP32, PPP2R5B, CUBN, BMP6, YWHAH, ARL9, CCSAP, VAV2, PTPN2, RAB4B, ARFGAP1, SEMA3B, DIAPH2, EIF4G2, AUP1, PLEKHG5, MAPK13, GYS2,
KIF23, ARHGEF37, DIRAS3, VARS1, LGR4, MAPK14, BTBD8, INPP5J, ASCC1, RPL10L, LRFN4, WDR1, DVL2, CIB1, ASB7, PTK2B, AIF1L, PTPRH, RASD2, CAPZA1, PPP1R12A, ARHGAP5, ANK2, DBN1, TSSK1B,
KCTD13, CLK3, DOK1, TMEM87B, ETNK2, INF2, KDM5C, CAMKK2, PTPN11, DLGAP2, NXPE2, CBLC, TPBG, HGS, HIPK4, NEK9, LURAP1L, EFNA1, CCDC157, DERL2, EIF4G3, VPS35, CALM1, RERG, KIF7,
CALB2, AGRN, PTPRZ1, RAB4A, ARHGAP32, RAB14, BAZ1B, CCNL2, ACTN1, JAG2, DUSP8, SCRIB, USP48, AFDN, SASH1, ARF1, IL16, SSH2, FZD1, TRAF3, IQSEC2, ABCA2, PTPRT, RAC3, ARHGEF16,
JUP, UBE2E3, BBS5, OCRL, PTPN12, DPP6, RASL10B, CEP350, FSTL3, KPNA5, AFAP1, ANLN, KIF1A, EGFLAM, RABEP1, IQCH, RAB25, PPEF1, PRKAA2, NRARP, RGS16, SMC4, BRAF, TRAF4, EFEMP1,
GNA12, SBNO2, ECT2, UBR4, INHBA, CNOT12, PTPRM, ARHGEF18, PTPRA, RGS2, PTPRC, TNFAIP1, YAP1, MPP2, UBE2R2, WDR38, MYL10, PLXNB2, ASPM, FRS3, DUSP15, RHOA, UCKL1, TRIO, TRIP6,
SRCAP, RHOU, GDF1, LNX2, LRCH1, ANKRD24, ATXN2, KIF1C, MYH7B, SH3PXD2B, EFNA4, PPTC7, FAF2, UBE2U, F2RL3, RIT1, UBA1, ARL5C, ARPC5, MAPK12, AMH, BOLA2, UBE2D4, SRPK2, PLCD4,
UBE2B, PKM, RASL10A, KLC4, GRAPL, PTPRK, DLG2, ACVR2A, HSP90AB1, PTPRG, PLCL2, RSU1, CABLES1, RGS17, PIK3C2B, ARHGEF28, RHBDL3, UBE2C, LAMA5, NRBP1, TNK1, SOS1, RHOG, PIM1, FLT1,
SASH3, CHKA, IGLL5, MBIP, FKBP8, NUMB, RHOBTB3, RHOT2, ZFYVE19, FKBP5, CBLB, TRAP1, MAGI3, GDF7, ANKFY1, ORC2, CD4, RIOK3, ECT2L, LRIG1, WNT9A, RAP1A, PLCE1, NHERF1, KDM6A,
KIF11, PTPRN2, ARFGAP2, EXOC6B, ZFP91, COL24A1, WAS, MAP3K6, ALG2, TSSK4, PPP3CB, ADAMTS17, RGS18, MARCHF11, DCTN1, DMC1, PARD3B, PRKCZ, MRPL16, APC2, SYNJ2BP, ARAF, MYH3, GUK1, ARL14,
CLTCL1, MYO18A, G3BP2, BAZ2A, GRAP2, KIFC3, BCOR, KIF5C, BMP8B, HSP90AA1, RGS12, IGF2, MYO9B, SYNJ1, RSF1, WDR64, AXIN1, PIDD1, EYA2, MYL12B, GTF2B, RAB6C, MAP3K12, ARF4, SLC11A1,
KIF18A, PPP5C, MYH4, ITSN2, TUBG2, NFE2L3, CALM3, TGOLN2, FKBP7, PIK3C2G, GPC1, OS9, SKP1, RAB39B, BGN, GAPVD1, EPM2A, NCK2, SEC23A, DST, EP300, ELF2, ARID1B, SEC23B, PARD3,
PDLIM4, DSP, INPPL1, NDUFB1, GDF6, ERAS, TCF7L2, PRUNE1, LASP1, ZFYVE1, ADD2, NSD3, RAB2B, NCS1, BTRC, MYCBP2, BAIAP2, BMP8A, CUL3, RASGRP3, HUNK, GDF10, RHOT1, EP400, DIAPH1,
EFCAB6, KCNIP4, UCK1, EFEMP2, DLG3, NAV2, IGDCC3, RAP1B, CAMK2D, CTNNB1, DIAPH3, PTPN1, EFNB1, DOCK9, FKBP4, PTPRE, NLN, LEFTY2, SH2D1B, NEURL1B, RAB11B, FRAT2, LIMCH1, HCLS1, BMP10,
SEPTIN3, CASK, SLC11A2, PPP3CA, MPRIP, DYNC1H1, ANO3, CARD10, RAC1, PDPK1, CRYBA1, MTSS2, ERCC2, MACF1, PPP6R1, ABI3, MELK, LIMD1, AFG2B, CTNND2, EPN1, BDNF, FAT1, PTPN5, CNTNAP3,
MYO9A, ARL17B, CACNB1, DFFB, KMT2C, RGS10, ATRN, RABGAP1L, MOK, UBE2L6, DDR1, ARL11, PPP2CB, UBXN6, RGS4, PLAG1, CSNK2B, SRGAP1, PIM2, LLGL1, STK40, RUFY1, NRAS, GRPR, KRT78,
TGFBI, A1BG-AS1, MAST2, GDF2, MYH10, MAP1B, BMP4, TBC1D16, CEP170, RAB5C, UBE2J1, ARL13B, PAK2, PPP1R12C, CENPK, DVL3, BARX1, SETD1B, FBXW11, FKBP10, RICTOR, FHOD1, PTPRO, CELSR3, ARL4D,
UBOX5, RRAS2, THOC1, TBC1D31, MIB1, KLC1, SLC52A1, AZI2, RGS1, MYL2, COL4A2, ACVR2B, UBE2I, PRICKLE3, PRICKLE1, PLAGL2, ARHGEF3, RANBP10, SLC52A2, EPB41L1, SHC4, USH1C, SSH1, RGS5, PPP2R5D,
DSC2, DLG4, RASGRP1, STAM2, PTPN20, MYSM1, CLIC4, PPEF2, FZD7, ARHGEF25, MAP3K5, NGF, TRIM23, MCTP1, FMN1, PDK3, DOK6, FOXC1, BIRC6, NAE1, AGO2, RAP2B, PIK3C2A, PHF21A, KIF26B,
CLIP4, TSSK2, SRF, DSC3, PEX6, PTPN22, PTPRR, MYH1, ERBIN, CSNK1D, UGP2, HTRA2, CAP2, SH3PXD2A, PKLR, MINK1, RND2, CDC42, PTPN6, TMTC2, CTBP2, UNC79, NCAPG2, TOM1L2, PLCG2,
IFT46, CHN2, PAK3, RHOBTB1, CRKL, CAMK2B, RAB17, PDZD2, LTBP2, FAM167A, WASF2, KDR, KAT2A, TJP1, CYTIP, GRK3, PPP1CC, ARHGAP35, KCNIP3, RRAD, NME8, RAP2A, MYL12A, SPIRE1, LRRC4B,
ZNF579, RACGAP1, GRB2, TRIB2, TANC1, PTPN4, ACER3, DOP1B, DISP1, RAI14, GPR15, HNRNPAB, ENAH, PPP1CA, RAD51C, VPREB1, BUB1B-PAK6, LRRK2, PPP2CA, RAD21, RASL11A, UBE2Z, CNKSR3, SLC1A5, AIFM1,
CCDC171, LRIT3, HSPG2, IGF1, RGS3, ATP13A2, SMARCC2, CCNG1, BRD4, LNX1, KIF20B, ARL8A, PTPN21, PARK7, HPCA, MOAP1, PTPRF, TJP2, SOS2, MICAL2, PTPRJ, MAPK6, EPS8, DAPK3, TFPI2,
COX20, PALLD, MSTN, RABEPK, RERGL, ARHGEF11, PPM1N, ARL5A, CASKIN1, CAPZB, INPP5A, CTNND1, STK32A, MYL5, WTIP, FLNC, TBC1D15, RCBTB2, UBXN11, EYS, CAMKK1, ERBB2, ROCK1, TICAM2, ARL15,
TOLLIP, BRD2, FAT3, PRMT6, PTPRD, REM2, PI4KA, CRELD2, ISOC2, PPM1K, RABL2A, ADD3, RGS7, MTOR, IGSF21, AOC2, PIGA, RHOC, CDC42EP1, PPP1CB, NHERF2, CASKIN2, GRK2, RHOH, LRIT1,
NIM1K, CSGALNACT1, RNFT2, MAPRE1, CBLIF, ARHGAP29, TGFB2, DNAJC27, FANCM, RAB12, BANP, FKBP15, FKBP2, PTPN7, UBE2G1, BCAR1, USP14, RGS19, PAAF1, CHRD, PP2D1, SSH3, NHERF4, ABI2, WASF3,
RAD51D, CDC42BPA, PAG1, TUBA3E, IRS1, TRIB1, CKAP5, KMT2D, LRRC1, TOM1L1, PALS1, PLCB4
